hypertrophic cardiomyopathy 16
Xenopus tropicalis, Alliance of Genome Resources disease annotations

A familial hypertrophic cardiomyopathy that has material basis in heterozygous mutation in the MYOZ2 gene on chromosome 4q26.

Identifier: DOID:0110322
Synonyms: cardiomyopathy familial hypertrophic 16; CMH16; MYOZ2-RELATED CONDITION
Parent terms: is a familial hypertrophic cardiomyopathy
Evidence codes: IEA electronic annotation

Associated genes (1):
- myoz2 (myozenin 2): implicated via orthology, IEA based on MYOZ2 (Hsa)
